Gene set: abnormal rr interval
Species: Mus musculus (genes given as human orthologs)
Database: Harmonizome dataset MPO Gene-Phenotype Associations
Description: anomaly in the length of the interval between an R wave and the next R wave; the RR interval is the inverse of the heart rate (Mammalian Phenotype Ontology, MP_0010504)
Link: http://www.informatics.jax.org/searches/Phat.cgi?id=MP:0010504
Set type: phenotype
Association: gene-phenotype associations from phenotyping studies of knockout mice
Measurement: association by various assays depending on phenotype

Genes (8):
CACNA1D EGFR GLA KL NUP155 SCN10A SCN1A SMAD7
